metabolic process
Candida tropicalis MYA-3404, Gene Ontology annotations

A cellular process consisting of the biochemical pathways by which a living organism transforms chemical substances. This includes including anabolism (biosynthetic process) and catabolism (catabolic process). Metabolic processes includes the transformation of small molecules, as well  macromolecular processes such as DNA repair and replication, protein synthesis and degradation.

Identifier: GO:0008152
Synonyms: metabolism
Parent terms: is a cellular process
Child terms with annotated genes: allantoin metabolic process (3); aldehyde metabolic process (13); generation of precursor metabolites and energy (77); translational initiation (12); peptide metabolic process (3); modified amino acid metabolic process (26); sulfur compound metabolic process (53); phosphorus metabolic process (182); phosphate-containing compound metabolic process (140); xenobiotic metabolic process (1); catabolic process (186); biosynthetic process (811); amine metabolic process (8); alkaloid metabolic process (1); phenol-containing compound metabolic process (5); secondary metabolic process (1); methylation (15); tetrapyrrole metabolic process (13); ketone metabolic process (9); indole-containing compound metabolic process (3); pigment metabolic process (11); pteridine-containing compound metabolic process (8); flavin-containing compound metabolic process (7); macromolecule metabolic process (940); primary metabolic process (1381); small molecule metabolic process (344); prosthetic group metabolic process (1); imidazole-containing compound metabolic process (8); nitrogen cycle metabolic process (2); purine-containing compound metabolic process (84); pyridine-containing compound metabolic process (32); pyrimidine-containing compound metabolic process (14); reactive oxygen species metabolic process (10); prenylation (5); hydrocarbon metabolic process (1); carbohydrate derivative metabolic process (160); reactive nitrogen species metabolic process (1)
Aspect: biological process
Further genes annotated only to more specific terms: 1481
Evidence codes: IEA electronic annotation

Genes annotated directly: acts upstream of or within, IEA (229):
ABZ1, ACC1, ACO1, ACO2, ACS1, ACS2, ALD6, ARD, ASN1, AYR1, AYR2, BAT21, BAT22, BNA4, BUD23, CCC2, CEM1, COQ6, CPA2, CRP1, CTRG_00057, CTRG_00079, CTRG_00093, CTRG_00175, CTRG_00196,
CTRG_00219, CTRG_00251, CTRG_00280, CTRG_00287, CTRG_00423, CTRG_00430, CTRG_00532, CTRG_00534, CTRG_00620, CTRG_01002, CTRG_01015, CTRG_01254, CTRG_01278, CTRG_01329, CTRG_01331, CTRG_01335, CTRG_01338, CTRG_01342, CTRG_01492, CTRG_01586, CTRG_01633, CTRG_01662, CTRG_01663, CTRG_01733, CTRG_01743,
CTRG_01846, CTRG_01920, CTRG_01974, CTRG_01990, CTRG_02118, CTRG_02249, CTRG_02319, CTRG_02332, CTRG_02387, CTRG_02415, CTRG_02601, CTRG_02618, CTRG_02736, CTRG_02739, CTRG_02765, CTRG_02777, CTRG_02824, CTRG_02838, CTRG_02894, CTRG_02895, CTRG_02896, CTRG_02897, CTRG_03035, CTRG_03043, CTRG_03101,
CTRG_03102, CTRG_03131, CTRG_03162, CTRG_03230, CTRG_03247, CTRG_03703, CTRG_03708, CTRG_03800, CTRG_03852, CTRG_03872, CTRG_03881, CTRG_03900, CTRG_03915, CTRG_03917, CTRG_03918, CTRG_04038, CTRG_04207, CTRG_04308, CTRG_04327, CTRG_04328, CTRG_04329, CTRG_04333, CTRG_04459, CTRG_04471, CTRG_04473,
CTRG_04483, CTRG_04525, CTRG_04561, CTRG_04682, CTRG_04696, CTRG_04712, CTRG_04714, CTRG_04811, CTRG_04828, CTRG_04838, CTRG_04849, CTRG_04945, CTRG_04987, CTRG_04991, CTRG_05010, CTRG_05050, CTRG_05319, CTRG_05359, CTRG_05423, CTRG_05447, CTRG_05500, CTRG_05527, CTRG_05542, CTRG_05597, CTRG_05691,
CTRG_05958, CTRG_06046, CTRG_06185, DOG1, DUR1,2, ECI1, EHD3, ENA2, ERG1, ERG10, ERG12, ERG13, ERG6, FAA2, FAA2-1, FAA2-3, FAA21, FAA4, FAD1, FAS1, FAS2, FAT1, FDH1, FMA1, FOX2,
FOX3, GAL1, GDH2, GLT1, GPI13, GPI7, GPM1, GPM2, HEM1, HIS4, HIS5, HOM3, ICL1, IFM3, ILV3, ILV6, KGD1, KGD2, KSR1, LAT1, LEU1, LSC1, LSC2, LYS4, MCD4,
MCT1, MET1, MET10, MET16, MSC7, PDA1, PDB1, PDX1, PEL1, PFK26, PHA2, PHO15, PHO8, PLB3, PLB4.5, PLB5, PLD1, PMA1, PMM1, PMR1, PNC1, POS5, POT1, POT1-2, POX1,
POX1-3, PRO2, PUT2, PXP2, PYC2, SCT1, SCT2, SER2, SER33, SLC1, SNZ1, SOU1, SPL1, SPO1, TAZ1, TKL1, TPI1, TPS2, TRM9, TRP1, TRP3, TRP5, UAP1, UGA2, UGP1,
UGT51C1, URA2, URA3, URK1
